Relations of Homo sapiens FEV in MSigDB transcription factor motif sets, through Pathway Commons

FEV has its expression controlled by EGR1; EGR2; EGR3; EGR4; ETS2; GATA1; GTF2A1; GTF2A2; HMGA1; IRF1; IRF7; LHX3; LMO2; MAZ; PAX2; SP1; SP3; STAT4; STAT6; TFCP2; VSX1.